Organism: Mus musculus
Source: RegNetwork

Targets (357):
Efnb2, Wfdc12, Asgr2, Syt1, Slain1, Pcdhac2, Myoz2, Ezh2, Utrn, Man1a2, Kpna2, Lamtor1, Psph, Pcdha12, Sox6, Pstk, Rps6ka5, Usp42, Lclat1, Pycr2, Tnfrsf13c, Ptpn6, Nfkbiz, Slc30a7, Cenpi,
Ube3a, Arsb, Zfp711, Kbtbd2, Sdc2, Srebf1, Frat2, Pam, Adam22, Slc7a4, Sofu1, Cpsf6, Catsperz, Tardbp, Ptprt, Slc2a3, Nlgn1, Yme1l1, Lcor, Sptlc1, Lrba, Ncbp3, Zbtb34, Ms4a3, Slfn1,
Epb41l4b, Zfp449, Rnf185, Ptpru, Cobl, Azin1, Lrrtm4, Spata4, Chd4, Lyset, Traf3ip3, Ccna2, Tmem237, Kif23, Col8a1, Rcan2, Adnp, 4921524J17Rik, Arf5, Naa30, Zswim6, Camk2g, Eya4, Slmap, Lats1,
Eif4g2, Msx2, Slc24a2, Krtap6-1, Fgf13, Pdia5, Rbm27, Sqor, Rpa1, Ly9, Homer1, Eif4a1, Prrc2b, Dhx32, Mapre2, Kif2a, Gpr101, Ptbp2, Eno1b, Ankrd28, Zcchc3, Ttc39b, Itm2b, Gabrg2, Ppp4r3b,
Akap6, Tomm70a, Otud4, Mylk, Pbx1, Sprr1a, Pafah1b1, Cnot6, Trio, Ugt8a, Cyria, Trim2, Csf2, Galr1, Htr2c, Mn1, Zfp423, Arfip2, Sipa1l2, Asic1, Inhbb, U2af1, Map1a, Ctxn3, Hif1an,
D7Ertd443e, Crmp1, Armcx2, Pcdhac1, Cnot2, Slf2, Snap91, Impdh1, Tlk2, Vti1a, Hmgb1, Pdia3, Ahcyl2, Prkg2, Serpina11, Lamc1, Pcdha11, Tcf4, Mfap1a, Nrip3, Terf2, Dpysl5, Zdhhc19, Tmx3, Actr3,
Zkscan7, Hrg, Pcdha10, Thra, Sertad1, Slc16a4, Il36b, Rfx7, Serpini2, Qpct, Klhl1, Sar1b, Dhrs4, Rex2, Igsf1, Copb1, Nampt, Fgf14, Gclc, Cpd, Lpp, Ssbp3, Hk2, U2surp, Ttll3,
Stxbp1, Ppcs, Synpr, Dtl, Upf2, Slc1a2, Ppp1r1c, Gzmb, Diaph2, Ccdc25, Grxcr2, Sh3d19, Atp1b2, Lcn4, H2-Aa, Zbtb49, Mid2, Ccdc160, Dctn3, Abcc3, Rictor, Cecr2, Smim20, Klhdc9, Ttc14,
Zfp704, Cadps2, Wdr11, Cdk8, Srsf4, Lgr4, Tex30, Mcc, Adap2, Rnf34, Dbn1, Dop1a, Coxfa4, Cnbp, Acss2, Pcm1, Crtam, D430041D05Rik, Dmrtc2, Saxo6, Il3, Pcdha9, Atp2b1, Khdrbs3, Agtr2,
Hao1, Arl4c, Tnrc6b, Pmepa1, Prkd1, Pla2g2e, Ttc3, Wdr20, Angptl1, Mecp2, Larp4, Cdkal1, Smarcad1, Snph, Nova1, Thsd7b, Rnf152, Msantd3, Larp1, Vapb, D630008O14Rik, Actn3, Map3k7, Slc25a15, Dntt,
Ctdsp1, Gm904, Dnmt1, Casr, Qki, Magi1, Coro1c, Zfx, Commd3, Stradb, Hsf5, Aco1, Herc2, Ptpn12, Eno2, Kif12, Hmga2, Ptpdc1, Csnk1g3, Ing4, Nfat5, Atp5mg, Cbfb, Samtor, Rap2c,
Ncmap, Aig1, Atxn1l, Notch2, Npas3, Ilf3, Cdk19, Denr, Mfap1b, Ccl7, Auts2, Xrn2, Nmnat3, Chst8, Camta1, Palmd, Eno1, Slitrk1, Kcna1, Ppp2r5e, Eif2s1, Prdm8, Cep192, Stk24, Lyg1,
Nlrp4b, Sis, Rhoj, Alas2, Zbtb4, Epha6, Neurl2, Plagl2, Ppp2r2a, Isl1, Baz2b, Marchf5, Chka, Gpx7, Wwtr1, Arid2, Cnot8, Aff1, Bach2, Epc1, Socs6, Ptprj, Hnrnpm, Ttn, AF529169,
Gsk3b, Tnfrsf11b, Mturn, Rmdn3, Scarb2, Ogfr, Slitrk5, Kcnk2, Sos1, Ar, Slco6d1, Rab6a, Polr2h, Neurog2, Uts2b, Cib4, Slc9a6, Efnb1, Brd1, Picalm, Bcor, Tacc1, Cdh2, Cilk1, Nmb,
Fos, Sstr5, Skp1, Kansl1, Pten, Cd34, Krt1

Regulator: mmu-miR-871-5p
